SLC29A4 (Homo sapiens): relations recorded in curated interaction databases

SLC29A4 interacts with HNRNPH1 (BioGRID) [PMID 26760575]; TNFRSF10C (BioGRID) [PMID 33961781].